# parasegment 13

Organism: Drosophila melanogaster
Source: Alliance of Genome Resources curated wild-type expression

Embryonic metameric unit comprising the posterior compartment of abdominal segment 7 and the anterior compartment of abdominal segment 8.

Genes expressed here (8):
- abd-A (abdominal A): (embryonic stage 17, immunohistochemistry) PMID:1979297; (embryonic stage 16, in situ reporter) PMID:10644409; 39 more
- Abd-B (Abdominal B): (embryonic stage 5, RNA in situ) PMID:1680045; (embryonic stage 5, transcript expression) PMID:1680045; 25 more
- Antp (Antennapedia): (embryonic stage 11, immunohistochemistry) PMID:7555708
- eve (even skipped): (embryonic stage 9, immunohistochemistry) PMID:2877745; (embryonic stage 9, immunohistochemistry) PMID:2884106; 35 more
- shf (shifted): (embryonic stage 12, RNA in situ) PMID:24068944
- srp (serpent): (embryonic stage 12, immunohistochemistry) PMID:11841504; (embryonic stage 10, immunohistochemistry) PMID:11841504; 1 more
- tsh (teashirt): (embryonic stage, in situ reporter) PMID:1846092; (blastoderm stage, RNA in situ) PMID:1360402; 1 more
- Ubx (Ultrabithorax): (late extended germ band stage, in situ reporter) PMID:1680046; (embryonic stage 12, in situ reporter) PMID:1680676; 48 more

Further genes annotated to more specific terms (1):
T48

Identifier: FBbt:00000151
Parent terms: is a parasegment
Child terms with annotated genes: abdominal segment 8 anterior compartment (1)
